GO term: Spemann organizer formation
Species: Mus musculus
Database: Gene Ontology annotations
Description: Formation of the specialized region on the dorsalmost side of the embryo that acts as the main signaling center establishing the vertebrate body plan.
Identifier: GO:0060061
Synonyms: Spemann's organizer formation; Spemann-Mangold organizer formation
Parent terms: is a anatomical structure formation involved in morphogenesis; part of developmental induction
Child terms with annotated genes: Spemann organizer formation at the anterior end of the primitive streak (1)
Aspect: biological process
Evidence codes: IBA biological aspect of ancestor; IEA electronic annotation; IMP mutant phenotype; ISO sequence orthology

Genes annotated directly (3):
- Fzd5 (frizzled class receptor 5): involved in, IEA; ISO
- Wnt1 (WNT family member 1): involved in, IMP PMID:9192640
- 2210016L21Rik (RIKEN cDNA 2210016L21 gene): involved in, IBA

Further genes annotated to more specific terms (1):
Wnt3
